Organism: Homo sapiens
Source: Harmonizome dataset Sanger Dependency Map Cancer Cell Line Proteomics
Set type: cell line
Association: gene-cell line associations by differential expression of genes across cell lines
Measurement: protein expression by mass spectrometry

Higher abundance (100):
HNRNPH2, CROCC, RRP1B, PCBD1, NOB1, SLX9, USP36, MCAT, LSM4, WDR74, LYAR, RBMX2, CELF1, DDX50, ACIN1, POLR2C, TMEM98, PSPH, GCSH, PDF, CTHRC1, CWC15, MRPS26, HNRNPM, TERF2,
ASPSCR1, GLRX5, KIF3B, RBM26, BUD13, ARGLU1, PCBP3, RFC2, HNRNPA2B1, CFDP1, HNRNPDL, RAE1, NOP10, NKRF, WFS1, TSEN54, GMDS, CCAR1, TERF2IP, SLC1A5, THYN1, TFAM, NUP43, MRPL53, EDC4,
XYLT2, ANAPC4, NUP98, CMC2, CBFB, HSBP1, DDX21, TCF20, RPS19BP1, DDX28, SNRPF, SNRPE, THOC3, GPT2, ESF1, IST1, NUF2, SNW1, FABP5P11, AIFM1, CDC5L, PUS1, ALYREF, HNRNPF, CCDC86,
SNRNP70, PQBP1, NUDT4, MED10, AGO2, NOP16, SHMT2, DDX23, MTHFD1L, PHF6, XRN2, SNRPD3, SPATA16, GEMIN8, SNRPD2, RANBP2, MFAP1, MACROD1, EEPD1, SART1, SF3B2, RBM10, NONO, CTCF, UTP14A

Lower abundance (99):
- ANAPC16 (anaphase promoting complex subunit 16)
- ANKMY2 (ankyrin repeat and MYND domain containing 2)
- AP1G2 (adaptor related protein complex 1 subunit gamma 2)
- ATF7IP (activating transcription factor 7 interacting protein)
- ATL3 (atlastin GTPase 3)
- BLOC1S4 (biogenesis of lysosomal organelles complex 1 subunit 4)
- C12orf75 (chromosome 12 open reading frame 75)
- CCDC93 (CCC complex scaffolding subunit CCDC93)
- CD44 (CD44 molecule (IN blood group))
- CD47 (CD47 molecule)
- CD59 (CD59 molecule (CD59 blood group))
- CDH2 (cadherin 2)
- CDK5R2 (cyclin dependent kinase 5 regulatory subunit 2)
- CEP250 (centrosomal protein 250)
- CEP41 (centrosomal protein 41)
- CLTCL1 (clathrin heavy chain like 1)
- CNPY3 (canopy FGF signaling regulator 3)
- COMMD9 (COMM domain containing 9)
- D2HGDH (D-2-hydroxyglutarate dehydrogenase)
- DECR2 (2,4-dienoyl-CoA reductase 2)
- DENND5B (DENN domain containing 5B)
- DHX34 (DExH-box helicase 34)
- ECE1 (endothelin converting enzyme 1)
- ENG (endoglin)
- EPN2 (epsin 2)
- EPS15 (epidermal growth factor receptor pathway substrate 15)
- EPS15L1 (epidermal growth factor receptor pathway substrate 15 like 1)
- ERCC5 (ERCC excision repair 5, endonuclease)
- FADS1 (fatty acid desaturase 1)
- FAM114A2 (family with sequence similarity 114 member A2)
- FAM117B (family with sequence similarity 117 member B)
- FAM91A1 (family with sequence similarity 91 member A1)
- FANCA (FA complementation group A)
- FGFRL1 (fibroblast growth factor receptor like 1)
- FMN1 (formin 1)
- GALM (galactose mutarotase)
- GMIP (GEM interacting protein)
- GNE (glucosamine (UDP-N-acetyl)-2-epimerase/N-acetylmannosamine kinase)
- HDHD2 (haloacid dehalogenase like hydrolase domain containing 2)
- HOOK3 (hook microtubule tethering protein 3)
- ICAM1 (intercellular adhesion molecule 1)
- KCTD15 (potassium channel tetramerization domain containing 15)
- KHDRBS3 (KH RNA binding domain containing, signal transduction associated 3)
- KNSTRN (kinetochore localized astrin (SPAG5) binding protein)
- LDAH (lipid droplet associated hydrolase)
- LOC100129636
- LOC105369582
- LYPLAL1 (lysophospholipase like 1)
- MAN2A1 (mannosidase alpha class 2A member 1)
- MAPRE3 (microtubule associated protein RP/EB family member 3)
- ME3 (malic enzyme 3)
- MED8 (mediator complex subunit 8)
- MGAT2 (alpha-1,6-mannosyl-glycoprotein 2-beta-N-acetylglucosaminyltransferase)
- MIR3910-2 (microRNA 3910-2)
- MORC3 (MORC family CW-type zinc finger 3)
- MTCH1 (mitochondrial carrier 1)
- NBEAL1 (neurobeachin like 1)
- NFKBIE (NFKB inhibitor epsilon)
- NIPSNAP3A (nipsnap homolog 3A)
- NME4 (NME/NM23 nucleoside diphosphate kinase 4)
- NOP53 (NOP53 ribosome biogenesis factor)
- NOS1 (nitric oxide synthase 1)
- NPTN (neuroplastin)
- NUCB1 (nucleobindin 1)
- NUDT2 (nudix hydrolase 2)
- NUS1 (NUS1 dehydrodolichyl diphosphate synthase subunit)
- PARVG (parvin gamma)
- PCNT (pericentrin)
- PDIA6 (protein disulfide isomerase family A member 6)
- PGRMC2 (progesterone receptor membrane component 2)
- PNO1 (partner of NOB1 homolog)
- PTPRN2 (protein tyrosine phosphatase receptor type N2)
- RASA1 (RAS p21 protein activator 1)
- RMI2 (RecQ mediated genome instability 2)
- RPP30 (ribonuclease P/MRP subunit p30)
- RPS6KB1 (ribosomal protein S6 kinase B1)
- SARDH (sarcosine dehydrogenase)
- SCAMP4 (secretory carrier membrane protein 4)
- SELENOS (selenoprotein S)
- SERPINB5 (serpin family B member 5)
- SLC25A11 (solute carrier family 25 member 11)
- SNX18 (sorting nexin 18)
- SNX4 (sorting nexin 4)
- SOX2 (SRY-box transcription factor 2)
- SPESP1 (sperm equatorial segment protein 1)
- SPG21 (SPG21 abhydrolase domain containing, maspardin)
- TAP1 (transporter 1, ATP binding cassette subfamily B member)
- TMTC3 (transmembrane O-mannosyltransferase targeting cadherins 3)
- TOR1A (torsin family 1 member A)
- TOR2A (torsin family 2 member A)
- TP63 (tumor protein p63)
- TPBG (trophoblast glycoprotein)
- TRAPPC4 (trafficking protein particle complex subunit 4)
- TRIM26 (tripartite motif containing 26)
- TSPAN14 (tetraspanin 14)
- TUBG1 (tubulin gamma 1)
- URB2 (URB2 ribosome biogenesis homolog)
- VMA21 (vacuolar ATPase assembly factor VMA21)
- VWA5B2 (von Willebrand factor A domain containing 5B2)

Gene set: SW620
Link: https://cellmodelpassports.sanger.ac.uk/passports/SIDM00841
